# intermediate stratum of PcPL

Organism: Mus musculus (genes given as human orthologs)
Source: Harmonizome dataset Allen Brain Atlas Adult Mouse Brain Tissue Gene Expression Profiles
Set type: tissue
Association: gene-tissue associations by differential expression of gene across tissues
Measurement: gene expression by in situ hybridization

High expression (350):
SLC44A2 PRC1 LY6D GTSF1 TDP1 DPY19L2 TRIM65 PTGER3 RLN1 TUBD1 SLC7A13 MARCHF11 ACBD7 SUPV3L1 NPHS1 TAF1A PPIE RFX6 LYG2 ACTL9 ARL5B MAP3K14 AKNAD1 DHX35 PYGL
SACK1G TMEM258 TNC PHIP EPHA2 GDPD4 STAG3 LAPTM5 IGSF23 SLC29A1 AMTN SP1 ARSJ KNTC1 PCDHA5 VGLL2 TEX26 PRKG2 NELL1 NFAM1 F2RL2 SPACA7 FABP4 FBXO24 POPDC2
SARS2 NXT2 BTBD16 MTR SULT6B1 TCF7L2 NECAP2 TNF NGRN TTC27 C16orf96 ASB10 GFER RANBP6 BOD1L1 C2CD4A IL10 RGS16 FZD5 NSMCE2 NCAPD3 POU5F1 WFIKKN1 TMPRSS3 TBC1D22A
RC3H1 SPICE1 NUDT13 AKR1C4 PTPN11 POU4F3 HSF2BP BCOR GNGT2 DCAKD CEND1 NEUROG3 CENPI ERBIN S100A4 ADRA2B CLCF1 KRT15 SREK1 CHRNE MORN5 EPHA1 MTRF1L GLI3 IL1RAP
ZDHHC22 OR1I1 CCDC121 SCN2B REEP2 GPR151 MRGBP DDX31 CDKL1 GABRA4 AGXT2 ZAP70 INSC PKIB TTN NFKB1 UCHL1 GCKR TMEM150A ZCCHC7 EPHA8 IRAK1BP1 CHDH SPON1 SPINDOC
SPO11 ZPBP ATXN7L2 PIKFYVE MRPL51 C19orf18 ARL5C RAMP3 CTNND1 KLHL11 CES3 ADGRF5 SPOCK3 RDH16 BZW1 CCBE1 CD93 COL16A1 ABCG8 C1QL2 ZMYND19 HAS2 CHRNB2 TTC36 BOK
FFAR3 TSGA13 AHR YBEY DOP1A NTNG1 PDS5A FCER1A CRYGD RBMS3 PSD4 RNF220 GRID2IP NUP37 TTC19 FOXH1 DIXDC1 U2SURP GFRA4 ADARB1 MMP10 CNOT10 EML1 ABHD13 DDX59
ZNF205 GPAT3 ZSCAN21 NSMCE4A SYT7 IRAG1 SLITRK3 CLVS2 LHFPL2 SAMD5 HES3 DDX4 SAFB2 ZNF726 DUOX1 MCM4 ZNF566 LMNTD2 LSM11 ADGB BACE2 SNX29 PRSS57 DPT PLCB4
PPARA CHRNA4 MICAL2 C19orf38 GPR4 KRTDAP FAM161B CRY1 CHML PRAP1 C8orf76 ADGRD1 ADAMDEC1 CCDC136 FNIP2 FABP1 SLC25A34 GPR75 GCDH OR51D1 SLC11A1 SERPINI2 SMARCD2 GPR12 AP1S2
SCUBE2 CAVIN4 CD2 TNFRSF18 MIEF2 TPX2 SPATS1 CAPN13 TMED1 MEIOB AGFG1 CACHD1 ADAMTS13 AFAP1 SPAG4 SPRY4 DSG4 POU5F2 PRSS27 DRD3 SLCO4C1 RTP1 MSH5 B3GAT3 NT5DC3
NR3C1 PSTPIP1 MAN2C1 PIGB GCFC2 UCN STOML3 CACNB2 CXCL6 ZNF423 DUSP19 METTL5 SLITRK6 PAXX SYT9 DDX41 HLF LHFPL4 NPR2 CHFR IFITM5 ZMAT4 TSPAN14 OTOP3 SLX4IP
SLC6A7 STAG2 ANGPTL2 PXMP4 TSPAN32 MOS PKD1L1 KIF3A CACNA1G CENPC ENAM CDC25C CYP2C9 ZNF606 CARS1 OR4C45 DGKA TLCD4 DENND6A LLGL1 RHOBTB3 FBXO11 TANC1 PCGF5 NEUROG1
MED12L PLEKHG1 MRPS28 ARAP3 TP63 TINF2 UNKL TIPARP KDM3B OR10A2 CIITA FXYD3 NFE2L3 DNAJC6 ACER3 LRRTM1 RIMOC1 DNASE1L2 LRTM2 MYO1H NEIL1 OR52B4 GSS GABRB2 CACNA1C
TSKS SPATA3 YWHAE ZNF35 NDUFS3 SPRYD7 SMARCD3 SLC51B WRAP73 SCN7A DYNLT5 BCL7A C1QTNF12 SEPTIN10 MIB2 PKDREJ GMEB2 PTPN3 MYO3B PEX7 LENG1 PCDHGC3 TECTA MB21D2 TAFA4

Low expression (229):
TADA2A, DMP1, DNASE2, FGF6, SH2D1A, SLC35F6, PDIA3, HTR5A, PADI1, CLDN6, ZDHHC13, SNX5, B3GNT4, TAP2, NRAS, ANXA4, ADH1C, ZSWIM3, AGRP, ZDHHC19, CRIPTO, ACCS, DAPL1, TMEM69, TAS2R46,
MMP11, SLC35D1, SYNC, NBEAL2, VANGL2, MYBPC2, TENT5D, NUAK1, GMDS, PILRB, ZNF446, OCA2, COL7A1, RAB2B, EXOSC6, PPM1D, EPS8L3, AP3S2, DENND3, PLA2G2C, CREB3L3, GRXCR2, ATF3, NNMT, CFAP58,
TRMT9B, PIK3C2A, C1GALT1, FAM76B, TAS2R13, INHBC, NIBAN1, CCRL2, HTR3A, ZCCHC4, CD200R1, DDAH2, OIP5, OAS1, ANTXRL, TAF6L, S1PR4, CFAP65, ZNF474, EGFL6, MTARC1, SLC45A2, GABRA6, RASL12, TEX22,
REX1BD, CTDSPL, C1orf74, INSRR, ADRA2C, FASLG, NIPBL, RPN1, CCDC42, GP6, FGD6, SLC25A31, EPHX1, CENPH, C1orf56, ALDH1L2, COX4I2, GPR87, DHH, TERB1, CLHC1, IL2RB, ZNF623, PAFAH2, TBL1X,
PNRC2, B3GNT7, AGPS, KLHDC8B, TAS2R7, FANCG, SUSD3, CUL7, HSPA14, C12orf60, EPX, ZG16, GNMT, USB1, ITGAD, SDF2L1, CBLC, CCT8L2, SPTB, SLC5A11, GNA14, BCL2L10, SLC43A1, SLC51A, TNFRSF11B,
OR5I1, ISY1-RAB43, CLYBL, MDC1, PRKAB1, LAIR1, DPH6, YAP1, RPP21, USP16, AOX1, LGSN, OR5A1, GCNT1, AKR1C3, CCT6B, VSIG1, PID1, KRT84, COL6A1, PGD, CLU, PIGK, GPRIN2, ALKBH1,
PHPT1, STK4, ERMAP, GLMP, TLR6, F9, CREB1, NR2F2, MTERF2, FBLN5, PUS3, ABHD5, BRPF3, ACTN4, LYSET, TRIB1, KCNQ4, TAAR6, ING5, MRPL32, SFRP1, VKORC1, GNPDA2, ABCB4, CFAP418,
MAP4K1, RAB3D, PRSS22, PPP2CA, HSPB2, RBP4, KANK2, NKPD1, ACADL, VIP, RBAK, NTN1, DEPP1, FETUB, CYP2U1, GPAM, HSPB6, TMEM185B, GSTA3, GANAB, FOXD3, BCR, G6PC1, KDF1, A4GALT,
ART3, ARAP1, BCHE, MBNL3, SLC44A4, GJD4, TMPRSS5, C1orf115, KCNA10, CFAP68, ANKRD35, BOC, FOXK2, DDIT4L, GFUS, KERA, CXCL10, TSPAN13, PDSS2, DYNLT2B, STOM, NIPA2, STX19, TMEM117, NSMCE1,
APOC2, PTPN20, C12orf42, GNPTAB
